Organism: Homo sapiens
Source: ChEA3 tissue library, innate immunity
Content: genes co-expressed with the factor in samples of this tissue

Co-expressed genes (300):
SLA2, RP11-330H6.5, KCNA5, CARD11, ABHD15, LILRA4, CLIC3, TMIGD2, PLXNA4, NR5A1, OR3A3, SCAMP5, SMPD3, GZMB, ERLN, RPS6KA4, AC008984.6, PLVAP, ITM2C, PLAC8, ZFAT, SIDT1, PLD4, EPHA2, SLC12A3,
PACSIN1, TTC39A, SLC25A47P1, SMIM5, RP11-356M20.1, CBFA2T3, INPP4A, NLRP7, CIB2, MYCL, PTCRA, MZB1, LIME1, CPLX1, SEPTIN1, MYOM1, IL18R1, RGS7, AP000349.1, AP000349.2, NEK8, MBL3P, LAMP5, KRT5, MMP23A,
IRF8, CARMIL2, KCNK1, ERN1, TLR9, EPHB1, CUX2, MPEG1, KCNK17, NOTCH4, AZIN2, KLHL33, HRNR, SFTPA1, PHEX, SCARA5, DRD4, TXNDC5, CRYM, RAP1GAP2, HERPUD1, RP11-146E23.2, RHEX, GRAMD1B, KCNG2,
RUNX2, ADGRG5, VIPR2, CYB561A3, TCF4, BSPRY, CLEC4C, TRBV1, MMRN1, DCK, SCT, UGCG, ASIP, BCL7A, LTB, IDH3A, NECTIN1, IL3RA, PIK3CD, IRF7, MTMR1, FHIP1A, KCNK16, GABRD, TSEN54,
SELL, NAPSB, FCHSD2, WNT10A, SERPINF1, KRT71, SLC15A4, AC005041.11, CD2AP, MMP23B, TRAF4, ETS1, CYFIP2, TSPAN1, BTLA, AMN, OFD1, LRRC26, SIT1, COBLL1, SIGLEC6, UBTFL2, FUT7, PRKCB, PAFAH2,
NGLY1, GNG7, KRT8P5, NIBAN3, CCDC50, CLCN5, SPCS1, PPM1J, JCHAIN, ZP1, ST6GALNAC4, SPNS3, BCL11A, CCDC186, SEL1L3, MAP2K6, P2RY14, CCR2, SERPINF2, ZNF385C, ANKRD53, ARL5C, SDR42E1P5, POLB, BLNK,
P2RX2, HMHB1, RP11-456A14.1, NHLRC4, PLCXD2, SEPTIN6, CA8, LDC1P, CSN1S1, GAPT, RP11-100G15.10, GP5, DHTKD1, SH2D3C, GUCY2D, REPIN1, UBE2J1, ATOSA, SLC38A1, LY9, MAP4K1, TMEM109, TNFRSF21, DSN1, GPX7,
RPS3A, DERL3, KCTD19, DCPS, SHD, RASD1, SH2D7, RPL10A, CCDC69, ZDHHC4, BNIP3P41, NPM1P25, KCTD5, ZDHHC17, ARHGAP27, SLC7A6, ZNF852, RABGAP1L, RPL3, CDC14A, LIMD1, KCNK10, CDKN2D, NUP210, C12orf75,
GPR39, RP1-302G2.5, MAP1A, AMIGO3, KIRREL3, PFKFB2, SLC67A2, PGBDF, PROC, PCED1B, IKZF1, RPS6, IGHJ2P, PRSS3P3, RPS23, SLC9C2, GUCY1A1, SLC13A2, NGFR, EPS8L2, RPS11, ZBTB33, KRT17P6, GPATCH11, SNX29P1,
SLC32A1, LTK, SNX18, STAMBPL1, PPP1R14B, BIK, RPS27, CCR3, COL26A1, CDHR5, KRT17P1, TARBP1, RP11-163O19.8, SLC44A2, MTND3P5, PTGDS, PRMT2IP, USP24, LRRC36, TDRD1, IFNLR1, FUZ, L3MBTL3, HNRNPA1L2, RECQL5,
FAABTP, RPS27A, CD5, CCDC183, KRT17P2, CCDC188, E2F2, IL16, AKNA, FAM201B, ATP8B2, RP4-740C4.5, TATDN3, IVD, RPL7A, MAPKAPK2, RASGRP2, SLC23A1, NCR2, SMC6, MYCBP, HIGD1A, PAXX, MRPS31P4, CSF2RB,
MRPS31P5, RPS12, MIF4GD, RPLP0, ENAM, SCML2, ATP2A3, RPS24P17, LLGL2, TP53, MDN1, TP53I11, RNF5, TMEM125, PPP1R16B, RP11-203M5.6, HEATR5B, SNTA1, IGHD2-15, SMIM14, TP53TG5, ATP13A2, IGHJ1P, STOX1, CLEC14A

Transcription factor: SPIB (Spi-B transcription factor)
